spermidine biosynthetic process
Aspergillus nidulans FGSC A4, Gene Ontology annotations

The chemical reactions and pathways resulting in the formation of spermidine, N-(3-aminopropyl)-1,4-diaminobutane.

Identifier: GO:0008295
Synonyms: spermidine anabolism; spermidine biosynthesis; spermidine formation; spermidine synthesis
Parent terms: is a polyamine biosynthetic process; is a spermidine metabolic process
Aspect: biological process
Evidence codes: IBA biological aspect of ancestor; IEA electronic annotation; IMP mutant phenotype

Genes annotated directly (2):
- ANIA_08231 (adenosylmethionine decarboxylase SPE2): involved in, IEA
- ANIA_00687 (spermidine synthase): involved in, IBA; IEA | acts upstream of or within, IMP PMID:12410837
